# Coumarin 151

Organism: Homo sapiens
Source: Probes & Drugs

Targets (16):
- ALDH1A1 (aldehyde dehydrogenase 1 family member A1): biochemical pActivity 4.6
- ATM (ATM serine/threonine kinase): biochemical pActivity 4.75
- BLA(TEM-2): cellular pActivity 5.32
- CASP1 (caspase 1): biochemical pActivity 5.4
- CASP7 (caspase 7): biochemical pActivity 5.4
- GAA (alpha glucosidase): biochemical pActivity 4.8
- HPGD (15-hydroxyprostaglandin dehydrogenase): biochemical pActivity 4.55
- HSD17B10 (hydroxysteroid 17-beta dehydrogenase 10): biochemical pActivity 4.6
- IMPA1 (inositol monophosphatase 1): biochemical pActivity 4.7
- KDM4E (lysine demethylase 4E): biochemical pActivity 4.5
- KMT2A (lysine methyltransferase 2A): biochemical pActivity 4.8
- LEF: biochemical pActivity 4.9
- MEN1 (menin 1): biochemical pActivity 4.8
- NPSR1 (neuropeptide S receptor 1): biochemical pActivity 4.9
- SRC (SRC proto-oncogene, non-receptor tyrosine kinase): biochemical pActivity 4.51
- TLR9 (toll like receptor 9): cellular pActivity 5.08
